# Periodontal Attachment Loss

Organism: Homo sapiens
Source: Harmonizome dataset HuGE Navigator Gene-Phenotype Associations
Set type: phenotype
Association: gene-phenotype associations by automated GWAS curation
Measurement: genetic association by text-mining

Genes (52):
ADRB3, CCL2, CD14, CD28, CTLA4, DEFB104B, FCAR, FCGR2A, FCGR2B, FCGR3A, FCGR3B, FGB, FPR1, HLA-A, HLA-B, HLA-C, HLA-DQA1, HLA-DQB1, HLA-DRB1, HLA-DRB3, HLA-DRB4, HLA-DRB5, IL10, IL13, IL1A,
IL1B, IL1R1, IL1R2, IL1RN, IL2, IL4, IL6, MBL2, MMP1, MMP13, MMP3, MMP9, PTGER3, PTGS2, S100A8, SELE, SLC6A4, TGFB1, TIMP1, TLR2, TLR4, TLR9, TNF, TNFRSF1A, TNFRSF1B,
VDR, VEGFA
